Decreased albumin
Homo sapiens, Enrichr library DisGeNET

Set type: genes associated with a disease
Resource: https://www.disgenet.org

Genes (26):
SKIC3 SAR1B DGAT1 BMPR1A ALB PTPRO PRF1 NPHS2 MYO1E ARHGDIA ITGA3 ACTN4 ZNF592 MPI COQ8B NUP107 B2M SMAD4 APTX FN1 NPHS1 DGUOK PMM2 WDR73 PLCE1
CCBE1
